LINC02414
Homo sapiens, Enrichr library lncHUB lncRNA Co-Expression

Set type: genes whose expression correlates most with the named gene across public RNA-seq samples
Resource: https://amp.pharm.mssm.edu/lnchub/

Genes (100):
- ANKRD63 (ankyrin repeat domain 63)
- APBA1 (amyloid beta precursor protein binding family A member 1)
- ARL17A (ARF like GTPase 17A)
- ATG16L2 (autophagy related 16 like 2)
- BPI (bactericidal permeability increasing protein)
- C11orf21 (chromosome 11 open reading frame 21)
- C19orf38 (chromosome 19 open reading frame 38)
- CARTPT (CART prepropeptide)
- CCDC59 (coiled-coil domain containing 59)
- CEACAM4 (CEA cell adhesion molecule 4)
- CHGB (chromogranin B)
- CHRNB2 (cholinergic receptor nicotinic beta 2 subunit)
- CHST12 (carbohydrate sulfotransferase 12)
- CIMAP1A (ciliary microtubule associated protein 1A)
- CLEC3A (C-type lectin domain family 3 member A)
- CNKSR3 (CNKSR family member 3)
- CPSF6 (cleavage and polyadenylation specific factor 6)
- CSF3R (colony stimulating factor 3 receptor)
- DCD (dermcidin)
- DENND3 (DENN domain containing 3)
- DENND4B (DENN domain containing 4B)
- DGKE (diacylglycerol kinase epsilon)
- EID3 (EP300 interacting inhibitor of differentiation 3)
- FCAR (Fc alpha receptor)
- FGF10 (fibroblast growth factor 10)
- FGF14 (fibroblast growth factor 14)
- FSIP2 (fibrous sheath interacting protein 2)
- GPR26 (G protein-coupled receptor 26)
- GRIFIN (galectin-related inter-fiber protein)
- IFNA4 (interferon alpha 4)
- IL11RA (interleukin 11 receptor subunit alpha)
- IQCF2 (IQ motif containing F2)
- KDM2B (lysine demethylase 2B)
- LACRT (lacritin)
- LINGO3 (leucine rich repeat and Ig domain containing 3)
- LLPH (LLP homolog, long-term synaptic facilitation factor)
- LRRC37A (leucine rich repeat containing 37A)
- LRRC37A2 (leucine rich repeat containing 37 member A2)
- MADD (MAP kinase activating death domain)
- MED13L (mediator complex subunit 13L)
- MPL (MPL proto-oncogene, thrombopoietin receptor)
- NFE2 (nuclear factor, erythroid 2)
- NFYB (nuclear transcription factor Y subunit beta)
- NOPCHAP1 (NOP protein chaperone 1)
- OR10C1 (olfactory receptor family 10 subfamily C member 1)
- OR13C8 (olfactory receptor family 13 subfamily C member 8)
- OR1S1 (olfactory receptor family 1 subfamily S member 1)
- OR1S2 (olfactory receptor family 1 subfamily S member 2)
- OR2AJ1 (olfactory receptor family 2 subfamily AJ member 1)
- OR5W2 (olfactory receptor family 5 subfamily W member 2)
- OR6B3 (olfactory receptor family 6 subfamily B member 3)
- OR6K6 (olfactory receptor family 6 subfamily K member 6)
- OR8B12 (olfactory receptor family 8 subfamily B member 12)
- OR8U3 (olfactory receptor family 8 subfamily U member 3)
- PABIR1 (PP2A Aalpha (PPP2R1A) and B55A (PPP2R2A) interacting phosphatase regulator 1)
- PADI4 (peptidyl arginine deiminase 4)
- PGLYRP1 (peptidoglycan recognition protein 1)
- PIP (prolactin induced protein)
- PLAG1 (PLAG1 zinc finger)
- PLAGL1 (PLAG1 like zinc finger 1)
- PLB1 (phospholipase B1)
- PLCB2 (phospholipase C beta 2)
- PNISR (PNN interacting serine and arginine rich protein)
- POLR3B (RNA polymerase III subunit B)
- PRAM1 (PML-RARA regulated adaptor molecule 1)
- PRLH (prolactin releasing hormone)
- PTAR1 (protein prenyltransferase alpha subunit repeat containing 1)
- PTCHD1 (patched domain containing 1)
- SLC26A8 (solute carrier family 26 member 8)
- SLITRK6 (SLIT and NTRK like family member 6)
- SMC5 (structural maintenance of chromosomes 5)
- SOFU1 (sperm-oocyte fusion factor 1)
- STXBP5 (syntaxin binding protein 5)
- TAT (tyrosine aminotransferase)
- TMEM31 (transmembrane protein 31)
- TRMT1L (tRNA methyltransferase 1L)
- TSPAN32 (tetraspanin 32)
- TSPOAP1 (TSPO associated protein 1)
- TSSK4 (testis specific serine kinase 4)
- TXLNB (taxilin beta)
- USP17L11 (ubiquitin specific peptidase 17 like family member 11)
- USP17L13 (ubiquitin specific peptidase 17 like family member 13)
- USP17L18 (ubiquitin specific peptidase 17 like family member 18)
- USP17L19 (ubiquitin specific peptidase 17 like family member 19)
- USP17L20 (ubiquitin specific peptidase 17 like family member 20)
- USP17L21 (ubiquitin specific peptidase 17 like family member 21)
- USP17L22 (ubiquitin specific peptidase 17 like family member 22)
- USP17L23 (ubiquitin specific peptidase 17 like family member 23)
- USP17L24 (ubiquitin specific peptidase 17 like family member 24)
- USP17L25 (ubiquitin specific peptidase 17 like family member 25)
- USP17L26 (ubiquitin specific peptidase 17 like family member 26)
- USP17L27 (ubiquitin specific peptidase 17 like family member 27)
- USP17L28 (ubiquitin specific peptidase 17 like family member 28)
- USP17L29 (ubiquitin specific peptidase 17 like family member 29)
- USP17L30 (ubiquitin specific peptidase 17 like family member 30)
- USP17L5 (ubiquitin specific peptidase 17 like family member 5)
- ZFTA (zinc finger translocation associated)
- ZNF136 (zinc finger protein 136)
- ZNF439 (zinc finger protein 439)
- ZNF662 (zinc finger protein 662)
